# G protein-coupled acetylcholine receptor signaling pathway

Organism: Canis lupus familiaris
Source: Gene Ontology annotations
Aspect: biological process
Evidence codes: IEA electronic annotation; ISS sequence or structural similarity

A G protein-coupled receptor signaling pathway initiated by a ligand binding to an acetylcholine receptor on the surface of a target cell, and ends with regulation of a downstream cellular process, e.g. transcription.

Genes annotated directly (2):
- RGS10 (regulator of G protein signaling 10): involved in, IEA
- GNAQ (G protein subunit alpha q): involved in, ISS (occurs in pinealocyte)

Further genes annotated to more specific terms (9):
- CHRM1 (cholinergic receptor muscarinic 1)
- GNA11 (G protein subunit alpha 11)
- HRH4 (histamine receptor H4)
- HRH3 (histamine receptor H3)
- CHRM3 (cholinergic receptor muscarinic 3)
- CHRM2 (cholinergic receptor muscarinic 2)
- CHRM4 (cholinergic receptor muscarinic 4)
- PRKCB (protein kinase C beta)
- CHRM5 (cholinergic receptor muscarinic 5)

Identifier: GO:0007213
Synonyms: acetylcholine receptor signalling, muscarinic pathway; G-protein coupled acetylcholine receptor signaling pathway; muscarinic acetylcholine receptor signaling pathway
Parent terms: is a G protein-coupled receptor signaling pathway; is a acetylcholine receptor signaling pathway
Child terms with annotated genes: adenylate cyclase-inhibiting G protein-coupled acetylcholine receptor signaling pathway (7); phospholipase C-activating G protein-coupled acetylcholine receptor signaling pathway (2)
